Organism: Schizosaccharomyces pombe
Source: PomBase single-locus phenotype annotations

Genes whose perturbation gives this phenotype (4):
- ade2 (adenylosuccinate synthetase Ade2): min3- (unknown, Not assayed or wild type, cell growth assay) PMID:17248775
- ado1 (adenosine kinase): ado1delta (deletion, cell growth assay) PMID:12827445
- sam1 (S-adenosylmethionine synthetase): sam1+ (wild_type, Overexpression, cell growth assay) PMID:10620770
- SPOM_SPNCRNA.1234 (ncRNA): SPNCRNA.1234delta (deletion, cell growth assay) PMID:34984977

Phenotype: sensitive to methionine
A phenotype observed in the vegetative growth phase of the life cycle in which cells show increased sensitivity to methionine. Cells stop growing (and may die) at a concentration of methionine that allows wild type cells to grow.
Identifier: FYPO:0002705
Synonyms: hypersensitive to methionine; methionine inhibited; sensitive to methionine during vegetative growth
Parent terms: is a increased sensitivity to chemical during vegetative growth
